Organism: Xenopus laevis
Source: Alliance of Genome Resources disease annotations
Evidence codes: IEA electronic annotation

Associated genes (2):
- nr5a1.L (nuclear receptor subfamily 5 group A member 1 L homeolog): implicated via orthology, IEA based on NR5A1 (Hsa)
- nr5a1.S (nuclear receptor subfamily 5 group A member 1 S homeolog): implicated via orthology, IEA based on NR5A1 (Hsa)

Disease: 46,XY sex reversal 3
A 46 XY sex reversal characterized by an XY karyotype, phenotypically female genitalia and failure to develop secondary sexual characteristics at puberty including menstruation that has material basis in heterozygous mutation in the NR5A1 gene on chromosome 9q33.3.
Identifier: DOID:0111772
Synonyms: 46,XY Gonadal Dysgenesis, Complete or Partial, With or Without Adrenal Failure; 46,XY Sex Reversal, Partial or Complete, NR5A1-Related; DISORDER OF SEX DEVELOPMENT, 46,XY, NR5A1-RELATED; SRXY3; XY sex reversal, with or without adrenal failure
Parent terms: is a autosomal dominant disease; is a 46,XY complete gonadal dysgenesis
